X-linked spermatogenic failure 9
Homo sapiens, Alliance of Genome Resources disease annotations

A spermatogenic failure that is characterized by male infertility due to nonobstructive azoospermia resulting from maturation arrest that has material basis in hemizygous mutation in the RBBP7 gene on chromosome Xp22.

Identifier: DOID:0061177
Synonyms: SPGFX9
Parent terms: is a X-linked recessive disease; is a spermatogenic failure
Evidence codes: IAGP association of genotype and phenotype

Associated genes (1):
- RBBP7 (RB binding protein 7, chromatin remodeling factor): implicated, IAGP
